Organism: Gallus gallus
Source: Gene Ontology annotations
Aspect: molecular function
Evidence codes: IBA biological aspect of ancestor; IEA electronic annotation; ISS sequence or structural similarity; TAS traceable author statement

Genes annotated directly (1):
- XDH: enables, TAS; IEA; IBA; ISS

GO term: xanthine dehydrogenase activity
Catalysis of the reaction: xanthine + NAD+ + H2O = urate + NADH + H+.
Identifier: GO:0004854
Parent terms: is a oxidoreductase activity, acting on CH or CH2 groups, NAD or NADP as acceptor
